GO term: ubiquitin-protein transferase inhibitor activity
Species: Homo sapiens
Database: Gene Ontology annotations
Description: Binds to and stops, prevents or reduces the activity of a ubiquitin-protein transferase.
Identifier: GO:0055105
Parent terms: is a enzyme inhibitor activity; is a ubiquitin-protein transferase regulator activity
Child terms with annotated genes: ubiquitin ligase inhibitor activity (15)
Aspect: molecular function
Evidence codes: IBA biological aspect of ancestor; IDA direct assay; IGI genetic interaction; ISS sequence or structural similarity

Genes annotated directly (4):
- PARK7 (Parkinsonism associated deglycase): enables, IDA (has input VHL) PMID:24899725
- OTUB1 (OTU deubiquitinase, ubiquitin aldehyde binding 1): enables, IDA (has input UBE2D1; has input UBE2W; has input UBE2N; part of positive regulation of TORC1 signaling; part of protein deubiquitination) PMID:35927303
- CDKN2A (cyclin dependent kinase inhibitor 2A): enables, ISS
- GLMN (glomulin): enables, IGI with RBX1 PMID:22405651; IBA

Further genes annotated to more specific terms (14):
ARHGAP5-AS1 BAG5 CD83 FBXO43 FBXO5 HTRA2 LIMK1 RPL11 RPL23 RPL37 RPL5 RPS15 RPS20 RPS7
